# copper ion transmembrane transporter activity

Organism: Drosophila melanogaster
Source: Gene Ontology annotations
Aspect: molecular function
Evidence codes: IBA biological aspect of ancestor; IC inferred by curator; IDA direct assay; IEA electronic annotation; IMP mutant phenotype

Enables the transfer of copper (Cu) ions from one side of a membrane to the other.

Genes annotated directly (5):
- ATP7 (ATP7): enables, IMP PMID:15239669
- Ctr1A (Copper transporter 1A): enables, IDA PMID:12966081; IMP PMID:15239669; IC PMID:17573340; IEA; 1 more
- Ctr1B (Copper transporter 1B): enables, IDA PMID:12966081; IMP PMID:15239669; IEA; IBA
- Ctr1C (Copper transporter 1C): enables, IDA PMID:20351114; IEA; IBA
- Mvl (Malvolio): enables, IMP PMID:18281333

Identifier: GO:0005375
Parent terms: is a transition metal ion transmembrane transporter activity
Child terms with annotated genes: P-type monovalent copper transporter activity (1)
